# myoblast migration

Organism: Caenorhabditis elegans
Source: Gene Ontology annotations
Aspect: biological process
Evidence codes: IMP mutant phenotype

The orderly movement of a myoblast from one site to another, often during the development of a multicellular organism. A myoblast is a cell type that, by fusion with other myoblasts, gives rise to the myotubes that eventually develop into skeletal muscle fibers.

Genes annotated directly (1):
- ksr-1 (Kinase suppressor of Ras A): involved in, IMP PMID:11882296

Identifier: GO:0051451
Parent terms: is a muscle cell migration
